palmitoyl-(protein) hydrolase activity
Sus scrofa, Gene Ontology annotations

Catalysis of the reaction: palmitoyl-protein + H2O = palmitate + protein.

Identifier: GO:0008474
Synonyms: palmitoyl-protein hydrolase activity; palmitoyl-protein thioesterase activity; palmitoyl-protein thiolesterase activity
Parent terms: is a thiolester hydrolase activity; is a palmitoyl hydrolase activity; is a catalytic activity, acting on a protein
Aspect: molecular function
Evidence codes: IBA biological aspect of ancestor; IEA electronic annotation; ISS sequence or structural similarity

Genes annotated directly (2):
- ABHD13 (abhydrolase domain containing 13): enables, IBA; IEA
- DESI2 (desumoylating isopeptidase 2): enables, IEA; ISS

Genes annotated directly: enables, IEA (5):
- ABHD12 (abhydrolase domain containing 12, lysophospholipase)
- ABHD17B (abhydrolase domain containing 17B, depalmitoylase)
- CLN5 (CLN5 intracellular trafficking protein)
- CPT1C (carnitine palmitoyltransferase 1C)
- DESI1 (desumoylating isopeptidase 1)

Genes annotated directly: enables, IEA; IBA (7):
- PPT1 (palmitoyl-protein thioesterase 1)
- ABHD17A (abhydrolase domain containing 17A, depalmitoylase)
- ABHD17C (abhydrolase domain containing 17C, depalmitoylase)
- ABHD10 (abhydrolase domain containing 10, depalmitoylase)
- LYPLAL1 (lysophospholipase like 1)
- LYPLA2 (lysophospholipase 2)
- LYPLA1 (lysophospholipase 1)
